Gene list: MP_ABSENT_GLOMERULAR_ENDOTHELIUM_FENESTRA
Species: Mus musculus
Database: MSigDB 2026.2.Mm, Mammalian Phenotype Ontology
Description: absence of the large plasma membrane-lined circular pores that normally perforate the flattened glomerular endothelium; loss of fenestrae may lead to a reduction in the glomerular filtration rate or proteinuria
Exact source: MP:0011455

Members (5):
Foxc2 Apela Crim1 Magi2 Lmx1b
